# MP_INCREASED_SMALL_INTESTINAL_CRYPT_CELL_APOPTOSIS

Organism: Mus musculus
Source: MSigDB 2026.2.Mm, Mammalian Phenotype Ontology

increase in the number of small intestinal crypt cells undergoing programmed cell death

Members (5):
- Tert (telomerase reverse transcriptase)
- Ptgs1 (prostaglandin-endoperoxide synthase 1)
- Tigar (Trp53 induced glycolysis regulatory phosphatase)
- Prkdc (protein kinase, DNA activated, catalytic polypeptide)
- Ten1 (TEN1 telomerase capping complex subunit)

Exact source: MP:0008800
